Organism: Mus musculus
Source: Gene Ontology annotations
Aspect: molecular function
Evidence codes: ISS sequence or structural similarity

Genes annotated directly (1):
- Ipo4 (importin 4): enables, ISS

Further genes annotated to more specific terms (32):
Tmco6, Snupn, Kpna2, Nup214, Xpo1, Xpo4, Xpo5, Kpna3, Kpna6, Cse1l, Tnpo2, Tnpo1, Xpo7, Ipo5, Hikeshi, Kpna1, Kpna7, Tnpo3, Eif4enif1, Ipo7, Nup42, Kpnb1, Ipo8, Nutf2, Calr,
Kpna4, Ipo13, Xpo6, Ipo9, Ranbp6, Ipo11, Ranbp17

GO term: nucleocytoplasmic carrier activity
Binding to and carrying a cargo between the nucleus and the cytoplasm by moving along with the cargo. The cargo can be either a RNA or a protein.
Identifier: GO:0140142
Synonyms: nucleocytoplasmic importin/exportin activity
Parent terms: is a molecular carrier activity
Child terms with annotated genes: nuclear export signal receptor activity (13); nuclear import signal receptor activity (22)
